# methamphetamine

Organism: Homo sapiens
Source: Harmonizome dataset GeneRIF Biological Term Annotations
Set type: biological term
Association: gene-biological term associations from literature-supported statements describing functions of genes
Measurement: association by literature curation

A member of the class of amphetamines in which the amino group of (S)-amphetamine carries a methyl substituent. (Chemical Entities of Biological Interest Ontology, CHEBI_6809)

Genes (39):
- DRD2 (dopamine receptor D2)
- BDNF (brain derived neurotrophic factor)
- KCNMA1 (potassium calcium-activated channel subfamily M alpha 1)
- PDYN (prodynorphin)
- CYP2E1 (cytochrome P450 family 2 subfamily E member 1)
- COMT (catechol-O-methyltransferase)
- SLC22A3 (solute carrier family 22 member 3)
- NPY1R (neuropeptide Y receptor Y1)
- FAAH (fatty acid amide hydrolase)
- OPRD1 (opioid receptor delta 1)
- TSNAXIP1 (translin associated factor X interacting protein 1)
- RYR1 (ryanodine receptor 1)
- GDNF (glial cell derived neurotrophic factor)
- SLC6A4 (solute carrier family 6 member 4)
- ACADVL (acyl-CoA dehydrogenase very long chain)
- GABRG2 (gamma-aminobutyric acid type A receptor subunit gamma2)
- ESR1 (estrogen receptor 1)
- CSNK1E (casein kinase 1 epsilon)
- NPY (neuropeptide Y)
- ANKK1 (ankyrin repeat and kinase domain containing 1)
- PROKR2 (prokineticin receptor 2)
- PICK1 (protein interacting with PRKCA 1)
- GSTP1 (glutathione S-transferase pi 1)
- OPRK1 (opioid receptor kappa 1)
- SLC6A3 (solute carrier family 6 member 3)
- CYP2B6 (cytochrome P450 family 2 subfamily B member 6)
- CYP2D6 (cytochrome P450 family 2 subfamily D member 6 (gene/pseudogene))
- DAOA (D-amino acid oxidase activator)
- GABRA1 (gamma-aminobutyric acid type A receptor subunit alpha1)
- GPX1 (glutathione peroxidase 1)
- NRG1 (neuregulin 1)
- SNCA (synuclein alpha)
- CPT2 (carnitine palmitoyltransferase 2)
- GSTM1 (glutathione S-transferase mu 1)
- MAOA (monoamine oxidase A)
- GPX4 (glutathione peroxidase 4)
- CDK5R1 (cyclin dependent kinase 5 regulatory subunit 1)
- SLC6A9 (solute carrier family 6 member 9)
- SOD2 (superoxide dismutase 2)
